ZNF561 (zinc finger protein 561)
Homo sapiens, ChEA3, GTEx co-expression library

Content: the 300 genes whose expression follows the factor's most closely across GTEx samples

Co-expressed genes (300):
VANGL1, CSNK1A1, PGM2, ZDHHC5, CPNE3, DUSP11, SP1, GOLPH3L, VPS4B, BTF3, PIGN, ZNF562, CLINT1, ZNF823, MEAK7, CAPN1, GNAI3, KMT5A, AMMECR1, PSMD5, GID8, FRRS1, ACOX3, CRYBG1, SLK,
SLC25A43, CCDC92, AP3M1, CDCP1, PROM2, NFE2L2, RARG, TACSTD2, PKN2, EIF3D, SOWAHC, PARD3, ATP10D, NLRX1, CLCA2, RAB25, ZNF845, GPR87, ARFIP1, COX10-DT, C6orf132, SF3B3, ARF6, PDS5A, TCEA2,
NOVA2, TRAF7, NCK1, PHACTR4, ESRP1, ZSCAN25, MPP7, BTBD7, GALNT1, PIAS3, AJUBA, RPL10A, EIF6, AFG2B, GRHL2, ATP7A, RAB38, FZD6, PLP2, SLC61A1, TRIM16, KCNK6, STK24, GRHL3, IQGAP1,
LAD1, MTAP, PBRM1, TMTC3, SACK1H, TUBD1, MICALL1, HOXA1, EPHA1, EVPL, TENT5B, PYM1, SPTLC1, SERBP1, TRIM4, ASRGL1, DNAJC18, RNFT2, TMPRSS11F, ZNF16, ZNF426, WASF2, DSG3, EBPL, SCEL,
LTBR, TMEM79, ZNF185, GRHL1, AQR, PPL, UNC45A, TM9SF4, PIN1, CCDC6, ZNF428, TMEM40, CCDC106, SERP2, PTK6, REST, TP53, UMPS, GSTP1, RAB10, CLCN6, KLF3, TMEM43, CRYBG2, RAET1E,
KLK11, TTC22, LINC00958, TDG, SMAGP, ZMYM1, GJB5, MCM9, INTS5, HABP4, FAM219A, IL36R, NIPAL1, RPL18A, CAPNS2, DSG1-AS1, EIF2B1, SLC30A6, TRAF3IP2, ZNF416, FAM135A, SYNCRIP, IRF6, RNF157, PRRG4,
IQANK1, ZNF770, IPPK, TFAP2C, GNG12, PKP3, KLK8, MYOF, YAP1, SREK1IP1, NIBAN2, DNAL1, PROKR1, FBXO28, LYPD3, ARHGEF19, TPRG1, ATP11B, FAM169A, ALDH3B2, YTHDF2, TVP23B, PGLYRP3, SMARCD2, ASPNAT,
PPP4R1, SULT2B1, CNOT12, ABHD8, CHMP4C, THG1L, SDR42E1, MYCBP, KLF8, NMU, A2ML1, PDCD6IP, CSMD1, CARD14, RPL29, NOL8, FRS3, STK32C, TRMT44, KLF5, NR4A2, RREB1, ELMO1, EIF3F, PBDC1,
PGGT1B, C1orf116, DCTN5, AMZ2P1, LRBA, CMC2, TCEAL5, KBTBD11, SEC61A2, ERCC6, ADORA1, NECTIN4, PLEKHN1, ERI3, SSH3, BICD2, DPYSL2, NR2C2AP, APEX2, CDIP1, GSDMC, SNX33, CCDC120, NCCRP1, ATL2,
TMOD3, TUBA1C, ESRP2, EVPLL, CWH43, SPTY2D1, RHOV, TMEM154, ZW10, MGAT3, VPS25, DDB2, RNR2, SCYL3, SEMA6B, RPS5, LY6D, AP3M2, ZFP64, ZNF750, TP63, ZDHHC13, CERS3, ZNF282, MAP1LC3A,
KDF1, METAP1, ABHD14A, RCOR1, ZNF468, BNIPL, JUP, CTNND1, SPINT1, EIF2S3, ZKSCAN3, USP11, ATP6V0E2, CDC23, FCF1, SYN3, EIF2D, RIPK4, RPS13, ABCB9, ARHGEF5, TMEM184A, PALB2, EIF3E, CD44,
GRB7, ACSL6, KRT5, BLZF1, EPS8L1, TTC27, RPL14, LRP10, HES2, KIF1A, GNAO1, PPP2R2B, DIPK1B, DBR1, GDI1, ZNF430, EHF, MID2, IL20RB, TRIM29, LRRC4B, RNF225, ZNF860, CCDC88A, PHYHIPL
